Transcription factor: EBF2 (EBF transcription factor 2)
Species: Homo sapiens
Database: ChEA3 tissue library, colon
Content: genes co-expressed with the factor in samples of this tissue

Co-expressed genes (300):
SCUBE3 RP11-81B10.2 ADAM12 PAPPA KCNK2 OXTR ITGBL1 EBF3 CMKLR2 RAP1BP1 DOK5 ALDH1L2 OPCML RPS20P20 MAP1B HAS2 UBE2CP3 EPHA5 CDH2 MN1 GABRA5 GMNC NAV1 FAM180A ZFHX4
CYP1B1 SERPINB2 PRRX1 PDE1C AC090960.1 GARIN3P1 AC226119.4 SNAI2 SPOCK1 KIAA1549L ACAN ACTC1 MFAP5 PLPPR4 VCAN GRIA3 KCND2 GREM1 INHBA VGLL3 THBS2 DZIP1 PRKD1 AC008173.1 RPS23P3
FGF2 XG RPS12P5 DSEL NAV3 KATNAL1 ALPK2 CALD1 RP11-467I20.4 DGKI RP11-762B21.5 RPS17P15 PABPC4L FAP GLI2 TUBB3P2 CTF1 CCDC85A PTX3 PTPN14 FMN2 RP11-170N16.2 AMPH LOX AGGF1P3
TMEM200A FBN1 PCDH9 USP9YP25 BICC1 PRPH2 RAB3B RTL9 NLGN1 FAM204CP RPL7P30 FGF1 UACA RP11-161N3.3 NREP MAP1A RP11-21M7.2 CCDC136 CEP170 CORO2B HMCN1 NRP1 CALHM5 CDH4 SLIT2
CCDC80 PKD2 RGS7 C10orf90 KRTAP6-2 HSPE1P28 FGF5 RP11-309L24.6 PCOLCE2 MEOX2 H1-1 NTM BEND6 ITGB1P1 LOXL3 RP11-100E13.3 RP11-365D23.4 FRMPD4 VEGFC FRMD6 SULF1 VIT DNAI3 CDR1 ENOX1
LINGO2 ELL2 HTRA1 RP11-756G12.1 THSD7B MRAS CFAP61 FGF14 RPL12P20 EDA2R SEPTIN11 RP11-136F16.2 AC016831.3 FAT3 CDH11 NEK10 F2R MOB1AP2 RP11-768G7.1 KCTD16 SCN8A NEK7 LTBP2 SSTR1 HFM1
AC009237.2 PDE1A RBMS3 AFF2 CALU NRXN3 RP13-619I2.2 HIF1A RPL23AP72 CAP2 TWIST2 RUNX1T1 SLC9B2 MARCHF10 RP11-556O9.3 PALM2AKAP2 UCHL1 GYPA GID4 LAMC1 ITSN1 CCDC181 PSG5 MAPDA H3P38
MMP16 PEAK1 CEP126 RALYL CLMP TAS2R60 AK5 RP11-713H12.2 ZNF135 RFX8 DPPA3P1 GARIN1B CC2D2A GRIK2 RP11-432M8.8 PCDHGC5 BCAT1 ADAMTS12 CSMD2 ZKSCAN7 INSYN2B DYNC2H1 VTI1BP4 RP5-1046G13.2 POPDC1
AC008522.1 ACSS3 SOBP WDR19 ARMC9 RP11-114M1.3 CTD-2369P2.10 SMIM43 FN1 CYP4B1 AC007394.3 JHY ERCC6 FIGN RP11-648L3.1 PLS3 PTP4A1P3 RHOA HSPB2 COL6A6 SRGAP1 OSMR SLC16A7 ALCAM RP11-359H3.4
CDH18 TANC2 ZFP82 NOVA1 ITGA11 POSTN LIX1L PHTF1 CNGB1 PDE8B BACE1 DLC1 CLIP3 CDC27P2 SPIRE1 WI2-1896O14.1 ATXN2 ERC1 DCLK2 AAK1 PYGO1 NDUFA5P2 ZNF583 AWAT1 RPS12P27
LRP12 LCA5 SPDYE21 CTD-2375G15.1 POPDC3 RANBP3L TTC28 SRGAP2C SLC4A1AP CD5L OLFM3 PRG4 PPP3CB RASAL2 KRTAP21-3 SLC35B4 C8orf48 INMT-MINDY4 ADAMTS6 CDH10 CDIN1 MAP4K4 ADAMTSL1 ADGRL2 SLIT3
TEAD1 BANF1P1 HMGB4 CDO1 RGS4 CDK14 ADAMTS2 ZFP37 RAP1A EBF1 RP11-12D5.3 CES1P1 RFTN2 CNTLN CTD-2339M3.1 RP11-249L21.2 GPX8 RP11-403N16.5 ANGPTL5 MAP7D3 ABRAXAS1 IRX6 CTD-2026G22.1 MYO1B DNAAF9
